# intermediate mesodermal cell differentiation

Organism: Rattus norvegicus
Source: Gene Ontology annotations
Aspect: biological process
Evidence codes: ISO sequence orthology; ISS sequence or structural similarity

The process in which a relatively unspecialized cell acquires specialized features of an intermediate mesoderm cell.

Genes annotated directly (1):
- Bmp4 (bone morphogenetic protein 4): involved in, ISS; ISO

Identifier: GO:0048392
Synonyms: intermediate mesoderm cell differentiation
Parent terms: is a mesodermal cell differentiation; part of intermediate mesoderm formation
